Organism: Homo sapiens
Source: miEAA, NPInter mature

microRNAs (34):
- hsa-miR-100-5p
- hsa-miR-103a-2-5p
- hsa-miR-1180-3p
- hsa-miR-138-2-3p
- hsa-miR-186-3p
- hsa-miR-193b-3p
- hsa-miR-204-3p
- hsa-miR-212-5p
- hsa-miR-221-3p
- hsa-miR-25-3p
- hsa-miR-299-3p
- hsa-miR-29a-5p
- hsa-miR-29b-2-5p
- hsa-miR-3064-3p
- hsa-miR-30d-3p
- hsa-miR-3188
- hsa-miR-324-3p
- hsa-miR-33a-3p
- hsa-miR-340-5p
- hsa-miR-363-5p
- hsa-miR-367-3p
- hsa-miR-370-3p
- hsa-miR-424-5p
- hsa-miR-495-3p
- hsa-miR-543
- hsa-miR-5688
- hsa-miR-6504-3p
- hsa-miR-652-3p
- hsa-miR-670-5p
- hsa-miR-6893-3p
- hsa-miR-744-3p
- hsa-miR-877-3p
- hsa-miR-92a-1-5p
- hsa-miR-92b-3p

microRNA set: RPLP1
